Gene list: acyl-CoA oxidase activity (GO:0003997)
Species: Caenorhabditis elegans
Database: WormEnrichr library Coexpression Predicted GO Molecular Function 2018
Set type: genes predicted for the term from their co-expression with genes already linked to it

Genes (199):
nkb-3, mop-25.1, mdh-1, Y47G6A.5, ugt-58, gly-5, cpz-2, acox-1.2, alh-1, cpr-4, best-14, elo-3, abhd-3.2, ctsa-2, cyp-33C9, sma-5, pbo-4, mppa-1, ugt-16, ltah-1.2, cpr-5, asp-3, sdha-1, gly-4, glt-1,
C31H5.6, ugt-21, kat-1, ace-2, hex-2, mrp-3, dnpp-1, cest-1.2, asg-2, nhx-2, fut-8, acl-7, gon-1, B0303.11, gta-1, trak-1, fshr-1, ceeh-2, gsnl-1, unc-54, acaa-2, Y32F6B.1, C05C8.7, bcat-1, gcp-2.1,
ugt-12, pcp-3, F35C8.5, pept-1, bar-1, bli-3, ugt-65, dhcr-24, aat-4, alh-3, kcc-2, aco-2, nhx-8, cest-13, spl-1, C45E5.1, K02F3.2, fard-1, rhr-1, elo-5, Y16B4A.2, acox-3, mct-3, inx-16, dhs-3,
Y7A5A.1, F56F10.1, asp-5, cpt-5, vha-11, cyp-35A2, tufm-1, vha-16, itr-1, gob-1, zipt-13, F09E5.3, alh-6, ugt-17, elo-6, R07E3.1, pept-3, cept-1, mct-4, haf-9, ads-1, pcp-2, Y32F6A.4, tnt-2, hmit-1.3,
pgp-3, C14H10.3, dpyd-1, R09F10.1, ctsa-3.1, apy-1, alh-12, asp-2, abt-4, K12H4.7, ctsa-1.2, got-1.2, T16G12.1, nuo-5, vha-4, gba-4, pcp-1, zipt-2.1, C26B9.5, gldc-1, asb-2, C38H2.2, cpna-1, him-4, acox-1.1,
gly-8, lev-11, inx-15, amt-4, daf-9, eppl-1, ugt-44, smd-1, haf-4, pmt-2, csq-1, prdh-1, C18B2.5, ges-1, maoc-1, adk-1, ipgm-1, ctl-2, atad-3, gst-36, coq-8, phy-2, anmt-2, gcst-1, aqp-8,
B0395.3, fat-6, pcp-4, ptc-3, fce-1, ugt-6, F32H5.1, cest-12, hyl-2, slc-36.2, pmt-1, ugt-48, mxl-3, tpi-1, Y47G6A.19, elo-1, gba-1, eps-8, hpd-1, tba-4, nep-2, dapk-1, nduf-9, vha-12, AC3.5,
klo-1, acox-1.4, T04B8.5, ctsa-1.1, elo-2, abce-1, acox-1.6, nas-37, daf-22, nhx-9, tdo-2, ech-5, ZC434.9, kcc-1, cpt-2, cest-2.2, eelo-2, exc-15, K02G10.5, vha-5, vha-6, haao-1, oatr-1, srf-3
